Organism: Homo sapiens
Source: Enrichr library Cancer Cell Line Encyclopedia
Set type: genes highly expressed in a cancer cell line relative to other lines
Resource: https://portals.broadinstitute.org/ccle/home

Genes (82):
- LMTK3 (lemur tail kinase 3)
- NLRP10 (NLR family pyrin domain containing 10)
- LOC100506827
- C3orf36 (chromosome 3 putative open reading frame 36)
- KRT16 (keratin 16)
- MUC16 (mucin 16, cell surface associated)
- RGS9BP (regulator of G protein signaling 9 binding protein)
- LOC100506622
- KL (klotho)
- C20orf96 (chromosome 20 open reading frame 96)
- DOCK3 (dedicator of cytokinesis 3)
- PARD6B (par-6 family cell polarity regulator beta)
- CCDC116 (coiled-coil domain containing 116)
- CPSF1 (cleavage and polyadenylation specific factor 1)
- NCOA6 (nuclear receptor coactivator 6)
- SCAND2P (SCAN domain containing 2 pseudogene)
- FIGN (fidgetin, microtubule severing factor)
- CRYBG2 (crystallin beta-gamma domain containing 2)
- DAGLA (diacylglycerol lipase alpha)
- CHST6 (carbohydrate sulfotransferase 6)
- KLK7 (kallikrein related peptidase 7)
- GBX2 (gastrulation brain homeobox 2)
- MSLN (mesothelin)
- TEF (TEF transcription factor, PAR bZIP family member)
- MC3R (melanocortin 3 receptor)
- CARD18 (caspase recruitment domain family member 18)
- TAB3 (TGF-beta activated kinase 1 (MAP3K7) binding protein 3)
- KLK6 (kallikrein related peptidase 6)
- OR5P2 (olfactory receptor family 5 subfamily P member 2)
- CRISP2 (cysteine rich secretory protein 2)
- VGLL1 (vestigial like family member 1)
- FUT9 (fucosyltransferase 9)
- RARRES1 (retinoic acid receptor responder 1)
- MEIOC (meiosis specific with coiled-coil domain)
- LOC100507244
- EPC1 (enhancer of polycomb 1)
- PSG5 (pregnancy specific beta-1-glycoprotein 5)
- TH (tyrosine hydroxylase)
- VPS13D (vacuolar protein sorting 13 homolog D)
- MUC4 (mucin 4, cell surface associated)
- LOC400655
- SCNN1G (sodium channel epithelial 1 subunit gamma)
- LOC100506342
- SCNN1B (sodium channel epithelial 1 subunit beta)
- LOC400643
- CLEC2L (C-type lectin domain family 2 member L)
- LOC100131283
- GAST (gastrin)
- DYNLRB2 (dynein light chain roadblock-type 2)
- MAVS (mitochondrial antiviral signaling protein)
- ZNF414 (zinc finger protein 414)
- NYNRIN (NYN domain and retroviral integrase containing)
- SORCS2 (sortilin related VPS10 domain containing receptor 2)
- NEK11 (NIMA related kinase 11)
- MESP1 (mesoderm posterior bHLH transcription factor 1)
- RSPH3 (radial spoke head 3)
- NECAB1 (N-terminal EF-hand calcium binding protein 1)
- GABRP (gamma-aminobutyric acid type A receptor subunit pi)
- ALPP (alkaline phosphatase, placental)
- TNFSF18 (TNF superfamily member 18)
- RNF141 (ring finger protein 141)
- CFAP92 (cilia and flagella associated protein 92 (putative))
- PGAP3 (post-GPI attachment to proteins phospholipase 3)
- SHISA9 (shisa family member 9)
- C6orf47 (chromosome 6 open reading frame 47)
- SPNS2 (SPNS lysolipid transporter 2, sphingosine-1-phosphate)
- LOC100506272
- PKD1L2 (polycystin 1 like 2 (gene/pseudogene))
- PHACTR3 (phosphatase and actin regulator 3)
- CACNG4 (calcium voltage-gated channel auxiliary subunit gamma 4)
- IFT140 (intraflagellar transport 140)
- TMPRSS5 (transmembrane serine protease 5)
- GOSR2 (golgi SNAP receptor complex member 2)
- LOC100505783
- FAT3 (FAT atypical cadherin 3)
- KLK5 (kallikrein related peptidase 5)
- TNNC1 (troponin C1, slow skeletal and cardiac type)
- CRISP3 (cysteine rich secretory protein 3)
- SLC2A11 (solute carrier family 2 member 11)
- MLLT6 (MLLT6, PHD finger containing)
- FAM47C (family with sequence similarity 47 member C)
- FTCD (formimidoyltransferase cyclodeaminase)

Set: SNU216 STOMACH
